Organism: Homo sapiens
Source: Enrichr library BioPlex 2017
Set type: proteins that physically interact with the named protein or belong to its complex
Resource: http://bioplex.hms.harvard.edu/

Genes (21):
- ATP6V1D (ATPase H+ transporting V1 subunit D)
- CTTNBP2NL (CTTNBP2 N-terminal like)
- DCAF15 (DDB1 and CUL4 associated factor 15)
- DMAC2L (distal membrane arm assembly component 2 like)
- GCHFR (GTP cyclohydrolase I feedback regulator)
- IDE (insulin degrading enzyme)
- IKBIP (IKBKB interacting protein)
- MIPEP (mitochondrial intermediate peptidase)
- MOB4 (MOB family member 4, phocein)
- NUDT8 (nudix hydrolase 8)
- PDP2 (pyruvate dehydrogenase phosphatase catalytic subunit 2)
- PMPCA (peptidase, mitochondrial processing subunit alpha)
- PMPCB (peptidase, mitochondrial processing subunit beta)
- PRTFDC1 (phosphoribosyl transferase domain containing 1)
- RSPRY1 (ring finger and SPRY domain containing 1)
- STRIP1 (striatin interacting protein 1)
- STRN (striatin)
- STRN3 (striatin 3)
- STRN4 (striatin 4)
- UBR1 (ubiquitin protein ligase E3 component n-recognin 1)
- UBR2 (ubiquitin protein ligase E3 component n-recognin 2)

Set: SPINK2
